Organism: Mus musculus
Source: MSigDB 2026.2.Mm, Mammalian Phenotype Ontology

Members (15):
Acp3, Eaf2, Esr2, Mxi1, Nkx3-1, Nrtn, Prlr, Psap, Pten, Rln1, Serpinf1, Stat5a, Upk1a, Usp11, Wdr77

Gene list: MP_ABNORMAL_PROSTATE_GLAND_EPITHELIUM_MORPHOLOGY
any structural anomaly of the prostate epithelium
Exact source: MP:0001168
